Organism: Homo sapiens
Source: Harmonizome dataset GeneSigDB Published Gene Signatures
Set type: PubMedID
Association: gene-PubMedID associations by PubMedID of publication reporting gene signature
Measurement: association by data aggregation

Genes (8):
- CCN1 (cellular communication network factor 1)
- CCN2 (cellular communication network factor 2)
- COL1A1 (collagen type I alpha 1 chain)
- CX3CL1 (C-X3-C motif chemokine ligand 1)
- EGR1 (early growth response 1)
- FOS (Fos proto-oncogene, AP-1 transcription factor subunit)
- PDGFRA (platelet derived growth factor receptor alpha)
- TGFB1 (transforming growth factor beta 1)

Set: 15469929-Table2
Study: PMID:15469929
Link: http://genesigdb.org/genesigdb/signaturedetail.jsp?signatureId=15469929-Table2
